# oligosaccharyltransferase complex

Organism: Candidozyma auris
Source: Gene Ontology annotations
Aspect: cellular component
Evidence codes: IEA electronic annotation

A protein complex that is found in the endoplasmic reticulum membrane of eukaryotes and transfers lipid-linked oligosaccharide precursor to asparagine residues on nascent proteins. The complex includes at least eight non-identical subunits. Different forms of the complex containing distinct subunits have been detected in mammals.

Genes annotated directly (1):
- CJI97_003519: part of, IEA

Identifier: GO:0008250
Synonyms: oligosaccharyl transferase complex; OST complex
Parent terms: is a membrane protein complex; is a endoplasmic reticulum protein-containing complex; is a transferase complex; part of endoplasmic reticulum membrane
